Organism: Homo sapiens
Source: Harmonizome dataset GeneRIF Biological Term Annotations
Set type: biological term
Association: gene-biological term associations from literature-supported statements describing functions of genes
Measurement: association by literature curation

Genes (9):
AR, HIF1A, IKBKB, MTOR, TSC2, NAA11, RIPK1, NAA10, NAA15

Set: ard1
